# cytoplasmic mRNA processing body assembly

Organism: Homo sapiens
Source: miEAA, miRPathDB GO Biological process mature

microRNAs (4):
- hsa-miR-221-3p
- hsa-miR-19a-3p
- hsa-miR-152-3p
- hsa-miR-92a-3p
